GO term: fungal-type cell wall beta-glucan metabolic process
Species: Candida dubliniensis CD36
Database: Gene Ontology annotations
Description: The chemical reactions and pathways involving beta-glucans, compounds composed of glucose residues linked by beta-D-glucosidic bonds, found in the walls of fungal cells.
Identifier: GO:0070879
Synonyms: fungal-type cell wall beta-glucan metabolism
Parent terms: is a cell wall beta-glucan metabolic process; is a fungal-type cell wall polysaccharide metabolic process; part of fungal-type cell wall biogenesis
Child terms with annotated genes: ascospore wall beta-glucan metabolic process (1); fungal-type cell wall beta-glucan biosynthetic process (3); fungal-type cell wall (1->3)-beta-D-glucan metabolic process (3)
Aspect: biological process
Evidence codes: IEA electronic annotation

Genes annotated directly (2):
- CD36_13040 (17-beta-hydroxysteroid dehydrogenase-like protein): acts upstream of or within, IEA
- XOG1 (glucan 1,3-beta-glucosidase): acts upstream of or within, IEA

Further genes annotated to more specific terms (3):
- GSC1 (1,3-beta-glucan synthase)
- PGA4 (1,3-beta-glucanosyltransferase)
- PHR2 (1,3-beta-glucanosyltransferase)
